# regulation of defense response to virus by host

Organism: Canis lupus familiaris
Source: Gene Ontology annotations
Aspect: biological process
Evidence codes: IEA electronic annotation

Any host process that modulates the frequency, rate, or extent of the antiviral response of a host cell or organism.

Genes annotated directly (1):
- IFNLR1 (interferon lambda receptor 1): involved in, IEA

Further genes annotated to more specific terms (17):
- DTX3L (deltex E3 ubiquitin ligase 3L)
- CGAS (cyclic GMP-AMP synthase)
- PTPN22 (protein tyrosine phosphatase non-receptor type 22)
- TRIM22 (tripartite motif containing 22)
- TOMM70 (translocase of outer mitochondrial membrane 70)
- TRIM44 (tripartite motif containing 44)
- SELENOK (selenoprotein K)
- IL12RB1 (interleukin 12 receptor subunit beta 1)
- PYCARD (PYD and CARD domain containing)
- IL12B (interleukin 12B)
- IL23A (interleukin 23 subunit alpha)
- MAVS (mitochondrial antiviral signaling protein)
- IL23R (interleukin 23 receptor)
- HSP90AA1 (heat shock protein 90 alpha family class A member 1)
- TRAF3IP2 (TRAF3 interacting protein 2)
- TARBP2 (TARBP2 subunit of RISC loading complex)
- SIN3A (SIN3 transcription regulator family member A)

Identifier: GO:0050691
Synonyms: host regulation of antiviral response; regulation by host of antiviral response
Parent terms: is a regulation of defense response to virus
Child terms with annotated genes: positive regulation of defense response to virus by host (16); negative regulation of defense response to virus by host (1)
